Organism: Caenorhabditis elegans
Source: Gene Ontology annotations
Aspect: molecular function
Evidence codes: IBA biological aspect of ancestor

Genes annotated directly (2):
- ndab-1: enables, IBA
- ndab-2: enables, IBA

GO term: acyl carrier activity
Binding an acyl group and presenting it for processing or offloading to a cognate enzyme. Covalently binds the acyl group via a phosphopantetheine prosthetic group and mediates protein-protein interactions with the enzyme conferring specificity. The acyl carrier protein (ACP) presents substrates to enzymes involved in fatty acid biosynthesis or in polyketide secondary metabolite biosynthesis.
Identifier: GO:0000036
Synonyms: ACP phosphopantetheine attachment site binding involved in fatty acid biosynthetic process
Parent terms: is a ACP phosphopantetheine attachment site binding; is a phosphopantetheine-dependent carrier activity
